GO term: poly(ADP-ribose) glycohydrolase activity
Species: Caenorhabditis elegans
Database: Gene Ontology annotations
Description: Catalysis of the hydrolysis of poly(ADP-ribose) at glycosidic (1''-2') linkage of ribose-ribose bond to produce free ADP-ribose.
Identifier: GO:0004649
Parent terms: is a hydrolase activity, hydrolyzing O-glycosyl compounds
Aspect: molecular function
Evidence codes: IBA biological aspect of ancestor; IDA direct assay; IEA electronic annotation; IMP mutant phenotype

Genes annotated directly (2):
- parg-1 (Poly(ADP-ribose) glycohydrolase 1;poly(ADP-ribose) glycohydrolase): enables, IDA PMID:17188026; IMP PMID:17188026; IEA; IBA
- parg-2 (Poly(ADP-ribose) glycohydrolase 2): enables, IDA PMID:17188026; IMP PMID:17188026; IEA; IBA
